Organism: Arabidopsis thaliana
Source: Plant Cistrome DAP-seq (O'Malley et al. 2016)
Assay: DAP-seq on native, methylated leaf genomic DNA
Peaks: 2299
Target rule: peak summit from 1,000 bp upstream to 200 bp downstream of the gene start

Genes with a peak near their start (1525):
AT2G45820, AT3G05700, AT5G02950, AT3G09550, AT3G02320, AT2G22241, GEX2, AT1G01830, MYB105, STY17, AT5G16375, PRR9, AT2G28720, U3D, AT4G23620, AT5G40945, SQE6, PSBW, ABIL1, bZIP5, AT4G10970, ABCG1, HAB1, KIN2, AT1G56165,
AT5G43830, AGL17, AT3G08600, AT5G24580, ISU1, CaS, AT1G77770, AT1G10350, FLR1, AT1G20110, ACR1, AT2G31271, AGO1, AT3G50910, AT4G01880, AT4G15080, AT4G26630, AT5G64180, AT3G27025, TPPF, AT2G25430, CPSRP54, AT1G78150, SAG20, AT2G15590,
AFP3, SEC22, AT1G07080, AT5G07090, AT2G08986, AIR12, AT1G20100, GEA6, AK-HSDH I, APPR6, AT2G15950, AT3G17520, AT2G20760, KINESIN-12B, NF-YC2, GDPD5, PDIL2-2, AT5G42570, AT1G21326, AT1G74370, AT1G67700, AT5G23690, AT3G50380, FKF1, AT4G38410,
AT1G02670, CYTC-2, RPN12b, AT1G19140, COR27, AT1G12570, AT5G10990, AT2G24440, AT1G72190, RPC14, AT3G53668, TPPH, MIOX1, AT1G44000, AT5G25240, AT1G03050, AT2G17590, AT4G14310, AT3G18170, LEA7, ACD2, AT1G50732, SNRK2.7, AT3G20170, FUT4,
AT3G59200, FBS3, PHB5, AT1G20890, AT2G36580, GSTU1, AT1G29310, AT3G14160, CYCP2;1, AT4G38401, AP4.3A, AT5G49140, ECIP1, AT2G18240, AT3G01572, ALB3, AT1G15150, AT1G60200, GPX8, AT5G67410, AT3G10510, STY8, AT2G38365, CP12-1, ANTR2,
AT1G16790, CPK15, TIC, BAG2, A/N-InvC, AT4G16500, AT5G19940, AT5G41060, AT1G04560, AT5G49152, AT1G73860, PRF5, ABF3, CYP97B3, AT3G53640, HOG1, AT1G52680, RVE1, AT1G13640, AT1G24580, PP2CG1, AT5G50230, AT2G46550, AT3G16990, AT1G15830,
HCF136, AT3G54130, LHCB2.3, AT2G30700, NPY3, AT1G73885, AT3G23700, AT4G26820, SRS4, SGF29a, MPC, AT1G79630, AT5G25100, AT2G36145, AT1G71710, AT3G19035, PIF4, AT5G06980, THH1, AT4G33080, ACR7, AT4G33560, CW9, AT1G15320, AT1G27420,
LHCA4, Cpn60beta3, AT1G33610, AT1G52615, MYB116, AT5G43770, AT1G78230, AT4G31310, AT5G61530, IDD1, AT2G43240, AT4G33980, AT1G53025, ZFP6, AK-HSDH II, AT4G00700, KAI2, AT3G28590, PEX22, AT1G18360, MIR867, AT3G48515, AT1G07870, AT2G36632, AT1G80230,
FIB, AT4G29960, AT5G48610, AT3G48820, AT1G70650, AT2G33630, AT2G20250, AT1G76440, UBC18, CRR21, AT1G42440, AT1G21510, AT4G25670, GAPCP-2, AT1G71350, ERF4, CRD1, MEB2, SK20, PSAE-2, AT1G52600, AT2G15960, AT1G11230, AT2G01580, AT5G04250,
AT2G31790, PERK14, AT1G70949, LBD4, AT1G20230, MT1A, ERF8, SCL8, NDA1, AT5G02570, AT5G64910, CSP3, SKP2B, AT5G01260, AT3G06780, AT4G37480, AOX2, WIP2, AT4G39700, AT4G09750, AT1G19530, SHD, AT4G29400, AT5G51150, SDF2,
AT3G59580, AT5G18910, KAT2, AT3G61960, AT4G05071, DER1, bZIP, AT4G26450, AT4G13010, AT1G54840, AT4G11560, NTMC2T6.2, TRM34, MRH1, HB17, AAP7, CGLD27, AT3G56810, HEME2, GCL2, AT1G27470, CPR5, AT5G27238, AT1G19650, FD1,
PTAC16, AT1G28820, ATSK12, PSAH2, AT3G59670, AT1G23440, AT3G14870, AT5G06220, AT1G12990, CRY3, LHCB6, AT4G12432, BAM4, PYRB, AT1G26665, AT1G21680, AT3G58450, AT5G15175, AT2G46520, AT3G18360, HIT3, SNRK2.3, ADF3, AT1G26761, STP14,
AT1G78020, ABCI21, AT1G52347, CPI1, AT5G43100, VPS41, MPK7, AT2G25270, AT3G61826, DUO1, AT5G57790, AT4G19380, PI4K GAMMA 7, RLP1, AT3G29075, HIRA, PEN3, GSTL3, iqd32, AT5G64850, RSH3, AT5G54970, AT5G53270, SmD3, AT2G39865,
AT2G07687, AT5G64790, AT2G15555, AT5G15180, AT5G16120, Tic22-III, AT4G14620, EDR2, AGP2, AT4G20760, AT3G62110, CIPK22, AT3G56370, MC4, HPR, ACT12, AT1G73920, AT2G42220, EPC1, AT1G14010, CLH1, SEC, ASP3, AT4G00810, AT4G03340,
SYN2, RLP16, AT4G01865, ARA12, AT4G30630, ORP1C, POD1, G3Pp4, SS1, AT2G43120, AT3G05260, iPGAM2, PSBO1, SCO1, HON5, AT4G02110, ATB' BETA, BRCA2B, AT4G25620, FMO, scpl17, AT5G63190, AT5G63700, MYB47, FdC2,
AT5G47180, RPL23AA, AT2G44660, AT2G40860, AT1G27990, AT1G18460, IBR5, SBT4.13, GB1, TBP2, AT1G78910, UVR3, EX1, SRF2, PRA1.A3, BGLU44, AT5G65840, AT2G39870, AT2G37660, AT1G24530, XTH7, IRX14, AIRP2, AT1G70480, AT2G28200,
AT1G76450, AT4G00840, BUB3.1, RIBA3, AtLEA4-1, PDV1, AT5G65300, AT1G61065, Lhca5, WRKY51, AT3G24780, AT1G75620, AT1G54850, AT2G32315, AT4G36600, SD3, AT1G67590, AT2G28940, AT3G29310, BRCA2(IV), WRKY35, AT3G17530, AT5G52960, AT2G19320, ACC2,
EMB975, AT5G25430, AT1G64470, Lhca6, AT3G13310, CALS5, TET14, TRFL3, RBCS1A, AT1G52220, AT4G16510, LCV2, CHY1, BBX27, AT2G33180, AT5G24810, ABCA12, AT5G21940, CCA1, AT3G22970, AT2G45720, APS1, AT1G66830, ECP63, GH3.1,
AT5G66050, AT2G32020, SIP3, AT1G53400, NDB3, AT5G52990, AT3G51200, GH9B16, GolS10, TAPX, AT3G20340, AT2G33640, AT1G07210, AT4G02005, AT1G09480, AT3G02960, I-2, CDT1B, RHD1, AT4G38950, AT5G47400, AT5G65850, MBD7, AT5G18920, AT5G39520,
SKIP6, AT4G16630, AT1G15140, AT1G72510, AT2G31130, AT1G78140, AT3G11560, AT2G45630, ACR6, GBF3, AT2G37470, TDP1, AT3G24840, AT2G37810, AT1G30640, IQD5, PRIN2, AT2G36630, AT2G47720, AT1G75090, AT2G18540, CAP1, AT3G06868, AT5G45280, AT5G52430,
AT5G22820, AT3G60470, AT3G26000, VHP2;2, CIPK12, AT2G24410, AT1G03270, AT5G59080, AT1G51400, RBL, PIN4, MYB3, CAD5, AT5G65260, AT3G13670, AT1G76878, PSB29, AT3G27470, AMY3, MIR169g, ERD2, HSFA7A, CID6, AT3G59052, AT1G14345,
AT3G62260, AT1G31150, AT4G05070, AT1G66890, AT4G14315, TOC132, PETE1, AT1G19490, AT5G66810, GSTU9, AT5G67460, AT1G68440, AT3G50651, AT1G27930, AT4G24480, AT4G14500, AGT2, AT2G16220, AT2G47710, NF-YB5, NF-YA1, AT1G20170, AT4G19550, AT3G01860, MAN7,
RH20, RbcX1, AT4G03010, SAC8, AT1G03520, AT1G61370, AT1G23040, PI4K GAMMA 4, AT4G24100, AT3G06750, AT1G64255, AT4G27657, AT2G21510, MKK10, AT2G45910, AT1G04500, AT3G12320, GAMMA-VPE, AT3G58440, AT2G27330, GUT1, AT1G04420, HGO, AT5G65900, AT3G15250,
AT1G48120, CKX5, DML2, IPT5, GA1, CYSA, AT4G18920, AT1G08210, AT2G26380, AT1G15175, AT5G28262, CNX1, ADH1, AT5G66480, AT1G75770, G2484-1, AT4G17560, PSB27, AT5G04090, AT1G04320, AT3G57970, MDAR1, AT3G50845, AT1G76020, AT1G02700,
AT1G62420, AT1G27000, UNE11, MIPS2, NodGS, PEX12, SK21, RAB1A, AT5G65370, AT4G38060, AT5G58090, PSI-P, AT2G47390, AT3G08670, AT1G52618, VTI1B, ABCA11, AT5G15190, AT1G06120, AT5G47550, ACX2, ATGSTF13, AT1G28530, UBQ10, ICK1,
AT4G01130, AT5G42050, BT2, AT1G20180, AT4G39838, AT2G01422, AT5G47590, AT1G33590, UMAMIT11, RABA4a, ASG1, ATH13, AT2G19940, IDH-V, AT3G51360, GIF3, AT1G07590, YSL6, AT1G19000, AT5G05220, AT3G31910, PUB9, AT4G38810, MIR165a, AT3G05600,
GolS2, NAC046, AT3G03790, AT3G18860, AT3G50690, AT5G15120, AT3G14595, NAC069, EMB3126, AT2G21300, DGD1, AT1G79150, AT5G15950, AT5G66660, AT4G15120, AT1G07175, AT5G24940, AT1G52590, SMO1-2, AT1G79780, AT3G63070, AT3G50850, PSAE-1, AT1G22850, PDC2,
AT3G28690, JAC1, TROL, TMAC2, ARO2, AT5G47190, TPPE, AGL21, AT4G21926, AT1G54310, AT3G16175, ERF38, AT4G04690, AT5G36100, AT4G29905, AT5G46390, AT2G46300, RIBA2, AT5G65120, RGF6, AT4G21020, AT2G15695, AT1G62181, PGR5-LIKE A, GBSS1,
AT3G02315, AT1G12120, AT5G63380, AT1G22860, ZFHD1, ABI5, AT3G24614, PDX1.2, SARA1A, AT1G11010, AT5G61190, AT5G45660, THIC, AT3G24612, ALIS5, YCF37, AT4G13530, AT5G24820, AT4G14490, AT3G52230, AT5G17750, AT5G05250, AT1G03030, KLCR2, AT5G47380,
MYB102, AT2G46787, MAPKKK14, PDS1, ASG4, AT3G53670, AT2G37780, PRA1.B4, AT2G21040, AT2G21130, AT5G23890, RABA1c, AT1G27480, TIL, AT2G03700, MRL1, BBD1, AT2G46910, AT1G47970, NHX3, AT3G15357, HSA32, TPC1, AT1G33350, ABCG16,
HON4, AT4G33550, AT2G01023, AT5G40670, AT5G40660, AT3G51250, AT4G32760, p24beta2, TIM17-1, AT2G36571, CRR3, AT3G13980, AT2G41312, AT4G24110, AT5G15500, AT5G14500, MGT10, RAD23C, AT5G28060, AT3G29720, AT4G31340, AT3G57540, PSAH-1, AT5G01850, GH9A3,
GUN5, BBX19, SDH2-3, VAB1, AT5G45840, AT1G28395, AT1G52990, AT1G55140, AT1G08040, MTP11, OTLD1, AT1G33600, AT1G64065, AT5G45630, AT1G49870, AT3G56050, AT3G27360, AT1G19840, BBX29, SFH12, STE1, EXL4, AT1G15290, CAMBP25, AAE14,
AT5G55950, PAO3, AT4G11570, TBL27, AT1G11880, Phox3, AT5G50460, ATOEP16-2, GBF2, AT5G15510, ATG8G, TZP, PER1, UXS3, AT4G16550, AT5G02090, BIP3, ckl4, AT3G07250, AT3G49796, HTB9, BGLU25, SBPASE, AT1G69570, c-NAD-MDH1,
AT3G61930, AT3G27250, GH9A1, AT1G18770, TET3, AT5G02430, AT1G14020, ACYB-2, SKIP2, AT4G00040, ADK, AT4G16155, AT4G20250, AT2G47780, PYE, PPa2, AT5G22470, ARF2, AGL91, AT1G52695, AT4G40065, CAB2, AT5G18450, AT1G68650, AT4G35850,
AT5G45745, NF-YB8, AT2G42750, AT1G27330, HCA2, AT2G36030, SKP2A, MSRB1, AT5G57100, AT4G32480, AT5G66053, AT3G52220, RPS2, AT2G41250, AT3G24615, ABCF2, AT2G38740, DAL1, APR2, AT3G49140, AT3G11395, AT5G43550, GTL1, AT2G18340, AT5G08139,
AT1G14205, AT2G28330, AT5G64780, AT1G02660, PUB24, AT5G19930, TOC1, AT3G48830, AT4G00085, AT1G12130, CH1, CEJ1, AT4G29390, AT4G36980, CDF2, AT1G52325, AT2G27590, AT5G15948, AT1G15180, AT4G10730, AT4G31510, BBX10, AT5G65950, AT1G63290, AT1G67792,
AT2G19210, AT3G15550, AT2G40120, ATK1, AT1G09520, AT1G74730, DIN10, LBD41, Y14, CESA1, PRR5, EMB3147, PRN, CSY3, AT3G29305, AT1G63420, AT4G33625, TIR1, AT5G52420, AT1G08890, SLK2, ATG8E, RHC1A, AT5G17233, CIPK16,
EXO70H3, AT3G53650, BUG22, PABN1, AT3G18350, AT1G72820, AT1G57540, AT3G48390, AT3G60540, SEC61 BETA, HIS1-3, AT2G43480, AT1G55265, AT3G54760, AT5G09940, EMB2766, AT5G11090, AT5G16990, PPD1, AT2G46170, AS1, AT3G51000, ETC1, AT1G03260, ARP8,
AT3G14067, AT5G11700, AT5G16810, SQS1, AT2G21960, AT4G31330, TAF14, DAW1, AT4G01860, AT5G02580, PIMT2, SHL1, ATLP-1, AT5G03285, RPS15, ORA47, AT3G21600, AAH, AT3G18362, AT1G20970, AT5G57230, HA11, AT5G48320, AT3G19340, AT1G21940,
BRU6, PYR4, CPA, FLC, AT5G59960, AT4G25660, ZKT, YLMG2, AT5G54240, AT2G19790, TBL22, GSTF8, AT3G23080, AT3G27680, AT2G03810, AT4G25580, AT5G54540, AT5G62420, AT1G77370, NTL8, AT5G55570, AT4G34630, AT1G15330, RVE2, AT4G32330,
DHDPS2, AT5G64970, TRFL6, AT5G24970, NAC019, AT4G14900, SPHK1, AT3G20015, AT1G18270, ATS3, AT5G12930, AT3G53040, AT2G46308, AT1G07030, AT3G56140, AT5G44860, AT2G37478, AT3G61260, AT5G24060, FBA1, COR413-PM1, LHCA1, AT1G01840, NAMT1, AT3G22440,
AT1G12600, RPS15AD, AT1G52343, AT5G42680, AT3G44950, AT1G21790, AT5G48655, GAPCP-1, HMGB3, AT5G64710, AT5G55580, AT5G44590, AT5G67140, PDAT, AT3G15251, IAA7, SUC5, FBW2, AT2G34460, AT5G45700, AT4G30620, AT3G46450, SDG14, AT3G61690, ALY1,
ALDH3I1, AT5G15853, TKL, POR C, AT1G78995, AT1G76570, AT5G15570, AT3G54000, AT3G30460, DGAT3, AT5G16500, AT4G02940, TRM5, AT5G39350, AT1G11020, WRKY47, AT5G56100, UPL4, LSF1, AT4G14740, ANT1, AT2G46290, AT1G56040, AT5G56190, AT2G41710,
HSF3, AT5G53410, EXPA2, AT4G16660, MS5, DUF6, AT3G14340, AT4G09432, AT4G14622, AT5G18320, AT3G52470, AT5G50140, AT5G01075, AT1G70782, GTE7, AT1G18320, AT1G48840, AT5G51340, AT1G04501, HHP3, AT2G36140, TOM2A, PRR3, ENDO5, OPT3,
KAB1, AT1G30660, VRN5, AT1G73875, AGY1, AT5G10070, AT1G53163, AT3G60510, AT1G32710, AT1G18740, RBOHB, AT3G56580, AT2G34990, SIP2, LEJ2, TLP-3, AT5G14370, PSBP-1, CAC1, SRG3, GI, AT3G12210, AT5G29560, AT2G41190, AT4G27840,
AT5G66340, AAE7, AT4G11175, AT5G27760, AT1G27461, AT1G54200, AT5G45740, ERF15, NAC032, IRX9-L, AT3G16851, PSAN, WIN2, XT2, AAE3, AT1G67785, AT5G44060, AT4G10955, AT5G04885, AT3G51980, DRT112, AFP2, MCA1, DREB2C, AT4G40011,
AT1G04770, AT4G09120, AT3G18950, AAE17, AT1G28540, AT2G32320, ABCB21, BRG2, RBCS3B, AT5G59740, AT1G21975, ALG3, AT4G21310, UGP1, OTP81, BEH2, AT2G37980, AT1G12030, GPX6, AT1G03040, TIM10, AT1G30630, PLPB, MAPKKK17, AT5G26010,
ASIL2, AT1G27150, UMAMIT9, AT2G40400, AT5G41050, AT1G73390, AT3G21781, AT4G32750, AT2G37650, ALDH5F1, AT3G53170, AT5G04270, AT1G80850, SOL1, AT1G63720, AT1G56045, AT3G53930, scpl20, LPAT5, GALS2, AT2G34450, AT3G27870, HVA22B, AT2G24550, AT3G56330,
AT5G03330, BES1, AT2G38905, BT1, SYP43, AT1G69890, PTF1, AT3G03680, AT4G14720, PBS2, AHL18, AT4G32105, UBC32, AT5G54300, UGE1, AT3G51990, AT5G53260, CRF5, AT2G27340, CRL, AT2G29628, AT3G06570, BMY3, SDR5, FBS1,
AT1G02816, AT4G00695, BAM1, AT3G24190, CRT1b, AT2G18876, AT2G24420, AT1G21440, AT5G58800, AT1G19210, BBX28, AT3G01322, REN1, AT3G28430, AT1G19680, BGLU43, AT3G48510, NAC089, AT2G40600, AT1G03440, AT5G52950, AT2G35380, ROPGEF6, AT5G10745, BOR5,
AT1G27670, AT1G23070, NYE1, AT2G19310, NAD-ME2, MCCA, HUB2, AT3G63480, H2AXA, UGT84A2, GolS3, PSBTN, AT1G18773, AT3G24180, AT1G21670, MIR172b, AT5G58100, AT1G34420, ABCC5, AT1G52855, AT5G58150, AT1G75590, EPR1, LP1, MEF20,
AKR4C10, AT5G10190, RD20, AT1G63880, SKIP16, PSBR, AT2G37240, TBP1, PAA2, AT1G48830, SS3, AT2G22080, GRP2B, AT1G77810, PCAP1, AT4G30830, TSPO, AT1G53560, VHA-A2, RUG2, LDOX, AT1G01240, scpl1, CBF4, AT4G12680,
AT1G64385, AT1G21770, AT5G12940, LTP3, RPL27, CYCT1;2, AT5G23470, PFA-DSP3, YSL5, ALP, AT5G02660, RAB28, AT1G10090, AT2G45840, AT3G11770, AQI, AT3G22968, AT5G39535, HAOX2, ENODL11, AT3G20300, AT1G16290, AT1G20940, AT1G77480, NOL,
AT4G08330, AT1G11480, TET2, AT3G01570, PHO2, SCPL49, AT5G06970, AT3G26935, AT5G22794, ETP1, AT1G70950, AT5G64220, AT2G28990, AT3G51890, MEE31, AT3G07150, AT1G47980, AT4G02370, AT1G34630, COR314-TM2, AT2G40350, CYCD1;1, AT1G08170, ABCF5, POP2,
CRF3, AT5G36210, AT1G59950, AT5G51110, AT2G28730, AT1G77220, GR1, AT3G59660, IWS1, AT2G21030, OHP, AT5G52980, AT5G66568, HCF109, AT5G10980, AT5G24980, CLS, ABCG25, ATAF1, AT5G50136, KUP3, AT1G74840, ERD10, NYC1, TPS7,
AT3G50860, CYCB2;3, MES8, AT4G01883, UGE5, AT5G02940, AT5G64980, AT3G50895, AT3G17365, ANNAT1, AT1G63860, AT3G06590, AT4G09060, RKP, AT4G25672, NCED9, AT2G03740, SULTR1;2, AT3G15200, AT4G15470, AT3G08650, AT2G23790, MAF3, SIRANBP, AT5G61520,
AT3G09870, GLYI4, AT3G50650, DMC1, RABA2b, AT2G47660, AT1G18310, AT5G28520, AT3G05460, AT4G37895, AT4G40070, AT4G34840, AT4G36820, SHV3, NUDX25, PP2-A15, AT5G05330, UNE18, AT1G68300, AT1G13820, PIRL4, ECA4, GTE8, AT1G20225, WNK6,
MAP18, ATTPPA, HCF244, AT3G51470, AT1G75730, AT2G34620, MTHSC70-2, AT5G45690, CALS1, AT5G49540, AT1G77145, AT1G22750, ftsh7, EXLA2, AT1G28830, AT4G38700, AT5G55070, NET3A, AT1G74929, AT1G09470, HTB11, AT4G21010, AT3G14330, DDL, PSY1,
CS26, UNE5, LON2, AT2G21720, AT5G18850, PUM18, SEP3, ETFQO, AT2G47740, BRXL4, AT5G66580, AT2G43390, AT1G76290, AT2G37480, AT1G52905, FBP, PDIL1-3, MLO4, SUC1, AT3G15548, AT1G11070, AT5G54585, ACA8, AT2G48030, XTH6,
AT5G46380, ERD14, DHAR3, MAPKKK18, AT5G44310, AT5G64170, AT1G18610, AT5G22920, AT1G54095, AT4G13245, AT3G46020, AT5G43870, AT1G70780, AT3G56320, PSBQA, RMA2, AT1G33360, AT3G04250, HA3, AT3G01850, AT5G65166, AT3G13740, SWI1, STY1, ACR8,
UBC16, AT5G58160, AT2G35880, KNAT4, AE7, AT5G66650, EDL3, ZAT, AT5G10080, AT2G04190, MIR777, NF-YC9, SDG11, AT3G46720, AT5G59990, AT5G10740, ABCI19, AT2G39950, NdhO, KICP-02, AT3G52110, GRP2, AT4G37220, AT5G37710, AT1G22767

Regulon: ABF2 binding targets
Family: bZIP
Product: abscisic acid responsive elements-binding factor 2
GEO sample: GSM1925769
